GO term: nuclear periphery
Species: Mus musculus
Database: Gene Ontology annotations
Description: The portion of the nuclear lumen proximal to the inner nuclear membrane.
Identifier: GO:0034399
Parent terms: is a cellular anatomical structure; part of nuclear lumen
Child terms with annotated genes: nuclear lamina (17)
Aspect: cellular component
Evidence codes: IBA biological aspect of ancestor; IDA direct assay; IEA electronic annotation; ISO sequence orthology; ISS sequence or structural similarity

Genes annotated directly (15):
- Anapc4 (anaphase promoting complex subunit 4): is active in, IBA
- Atf4 (activating transcription factor 4): located in, IEA; ISO
- Dag1 (dystroglycan 1): located in, ISO; IEA
- Fance (Fanconi anemia, complementation group E): is active in, IDA PMID:27486799
- Ifi211 (interferon activated gene 211): located in, ISO PMID:19158679
- Lmnb1 (lamin B1): located in, IDA PMID:28811369
- Lmnb2 (lamin B2): located in, IDA PMID:28811369
- Map2 (microtubule-associated protein 2): located in, IDA (part of neuron) PMID:11834298
- Msx1 (msh homeobox 1): is active in, IDA PMID:16600910
- Nup107 (nucleoporin 107): located in, ISS; IEA; ISO
- Nup153 (nucleoporin 153): located in, ISO; IEA
- Nup93 (nucleoporin 93): located in, ISS; IEA; ISO
- Pias1 (protein inhibitor of activated STAT 1): located in, IDA PMID:16600910
- Psip1 (PC4 and SFRS1 interacting protein 1): located in, ISO; ISS
- Tpr (translocated promoter region, nuclear basket protein): located in, IDA PMID:22401879; ISS; ISO; IEA

Genes annotated directly: located in, ISO (5):
- Csprs (component of Sp100-rs)
- Nup98 (nucleoporin 98)
- Mapt (microtubule-associated protein tau)
- Nup205 (nucleoporin 205)
- Sp100 (nuclear antigen Sp100)

Further genes annotated to more specific terms (15):
Cask Eif6 Emd Hlcs Lbr Lmna Lmntd2 Narf Nrm Nup35 Pcna Prr14 Rnf220 Stx1b Suv39h1
